# double-strand break repair via nonhomologous end joining (GO:0006303)

Organism: Caenorhabditis elegans
Source: WormEnrichr library Coexpression Predicted GO Biological Process 2018
Set type: genes predicted for the term from their co-expression with genes already linked to it

Genes (42):
ari-1.4, cyk-4, lin-65, smgl-2, dpl-1, dscc-1, wee-1.3, crn-1, F40F8.11, vrk-1, syx-4, mei-1, drsh-1, nyn-2, rnh-2, slx-1, tim-1, chk-1, rad-51, brc-1, mes-4, mcm-10, scc-1, spd-5, efl-1,
icp-1, inx-22, hcp-4, isw-1, nasp-2, pmlr-1, rfc-3, eri-5, pig-1, hsr-9, plk-1, asfl-1, zen-4, lex-1, ctf-4, mre-11, lin-54
